Set: Orf virus ORF129 ankyrin repeat protein
Species: Homo sapiens
Database: Enrichr library Virus-Host PPI P-HIPSTer 2020
Set type: human proteins that interact, or are predicted to interact, with a virus or viral protein
Resource: http://phipster.org/

Genes (534):
A6NKZ8, A8MQB9, A8MYG8, ABLIM2, ABTB1, ABTB2, ABTB3, ACAP1, ACAP2, ACAP3, ACBD6, AGAP1, AGAP11, AGAP2, AGAP3, AGAP4, AGAP5, AGAP6, AGAP7P, AKT1, AKT3, ANK1, ANK2, ANK3, ANKAR,
ANKDD1A, ANKDD1B, ANKEF1, ANKFN1, ANKFY1, ANKHD1, ANKIB1, ANKK1, ANKLE1, ANKLE2, ANKMY1, ANKMY2, ANKRA2, ANKRD1, ANKRD10, ANKRD11, ANKRD12, ANKRD13A, ANKRD13B, ANKRD13C, ANKRD16, ANKRD17, ANKRD18A, ANKRD18B, ANKRD19P,
ANKRD2, ANKRD20A1, ANKRD20A2P, ANKRD20A3P, ANKRD20A4P, ANKRD20A5P, ANKRD20A8P, ANKRD22, ANKRD23, ANKRD24, ANKRD26, ANKRD26P1, ANKRD27, ANKRD28, ANKRD29, ANKRD30A, ANKRD30B, ANKRD30BL, ANKRD31, ANKRD33, ANKRD33B, ANKRD34A, ANKRD34B, ANKRD34C, ANKRD35,
ANKRD36, ANKRD36B, ANKRD36C, ANKRD37, ANKRD39, ANKRD40, ANKRD42, ANKRD44, ANKRD45, ANKRD46, ANKRD49, ANKRD50, ANKRD52, ANKRD53, ANKRD54, ANKRD55, ANKRD6, ANKRD60, ANKRD61, ANKRD62, ANKRD63, ANKRD65, ANKRD66, ANKRD7, ANKRD9,
ANKS1A, ANKS1B, ANKS3, ANKS4B, ANKS6, ANKZF1, APP, ARAP1, ARAP2, ARHGEF28, ASAP1, ASAP2, ASAP3, ASB1, ASB10, ASB11, ASB12, ASB13, ASB14, ASB15, ASB16, ASB18, ASB2, ASB3, ASB4,
ASB5, ASB6, ASB7, ASB8, ASB9, ASPG, ASZ1, AURKA, AURKC, BANK1, BARD1, BCL3, BCOR, BCORL1, BRCA1, BRSK1, CAMK1D, CAMKK1, CAMTA1, CAMTA2, CASKIN1, CASKIN2, CASP1, CASP10, CASP12,
CASP14, CASP2, CASP3, CASP4, CASP5, CASP7, CASP8, CASP9, CBL, CCDC144A, CCDC144BP, CCDC144CP, CCDC87, CDC42BPG, CDK1, CDK11A, CDK11B, CDK13, CDK15, CDK17, CDK2, CDK20, CDK4, CDK6, CDK8,
CDK9, CDKL1, CDKL2, CDKL3, CDKL5, CDKN2A, CDKN2B, CDKN2C, CDKN2D, CHFR, CHUK, CILK1, CIT, CLIP3, CLIP4, CLK1, CLK2, CLK4, CLPB, CSNK1A1, CSNK1D, CSNK2A1, CTTNBP2, CUL3, DAPK1,
DAPK3, DCLK1, DCLK3, DDR2, DGKI, DGKZ, DST, DTX4, DYRK2, DYRK4, DZANK1, EGFR, EHMT1, EHMT2, ELK3, ELK4, EP300, ERBB2, ERBB3, ERBB4, ERF, ESPN, ESPNL, ESR1, ETS2,
ETV4, ETV5, EZR, FANK1, FEM1A, FEM1B, FEM1C, FHL1, FN1, FYN, GABBR1, GABPA, GABPB1, GABPB2, GATA2, GATA6, GIT1, GIT2, GLS, GLS2, GNA11, GNA14, GNAI3, GNAQ, GPANK1,
GRB2, GRK1, GRK5, GRK6, GSK3A, GSK3B, HACE1, HECTD1, HIPK1, HIPK3, HIPK4, HSPA4, HSPA5, IBTK, IKBKB, IKBKE, ILK, INVS, IRAK2, ISL1, KALRN, KANK1, KANK2, KANK3, KANK4,
KIAA1217, KIDINS220, KMT2A, KRIT1, LATS1, LHX1, LHX8, LIMD1, LIMS2, LMCD1, LRRK1, LRRK2, MAK, MAP2K5, MAP3K1, MAP3K10, MAP3K11, MAP3K12, MAP3K13, MAP3K19, MAP3K4, MAP3K6, MAP4K1, MAP4K3, MAPK1,
MAPK10, MAPK11, MAPK12, MAPK13, MAPK14, MAPK15, MAPK3, MAPK4, MAPK7, MAPK8, MAPKAPK3, MARK3, MAST1, MAST3, MAST4, MELK, MIB1, MIB2, MID1, MINK1, MPHOSPH8, MTPN, MYO16, MYO3B, NEK10,
NEK3, NEK4, NEK8, NEK9, NFAT5, NFATC1, NFATC2, NFATC3, NFATC4, NFKB1, NFKB2, NFKBIA, NFKBIB, NFKBID, NFKBIE, NFKBIL1, NFKBIZ, NIM1K, NLK, NOTCH1, NOTCH2, NOTCH3, NOTCH4, NRARP, NUAK1,
NUDT12, OBI1, OSBPL1A, OSTF1, OTC, OXSR1, PAK1, PAK2, PAK3, PAK4, PCGF6, PDLIM1, PDPK1, PDPK2P, PEX10, PHKG1, PHKG2, PIK3AP1, PKHD1, PLA2G6, PLEC, PLK1, PLK2, PLK3, PNCK,
POLR1G, POTEA, POTEB, POTEB2, POTEC, POTED, POTEE, POTEF, POTEG, POTEH, POTEI, POTEJ, POTEM, PPP1CA, PPP1CB, PPP1CC, PPP1R12A, PPP1R12B, PPP1R12C, PPP1R13B, PPP1R13L, PPP1R16A, PPP1R16B, PPP1R27, PPP2CA,
PRICKLE1, PRICKLE2, PRKAA1, PRKACA, PRKACB, PRKACG, PRKCA, PRKCD, PRKCE, PRKCH, PRKCI, PRKCQ, PRKG1, PRKG2, PRKX, PRKY, PRPF19, PSKH1, PSMC1, PSMD10, PTK6, Q5SRD3, Q5T2P9, RAB23, RAG1,
RAI14, RBBP6, RBPJ, REL, RELA, RELB, RERE, RFPL2, RFXANK, RIPK4, RNASEL, RNF10, RNF113B, RNF135, RNF166, RNF186, RNF32, RNF5, RPL24, RPS3, RPS6KA4, RPS6KC1, SBK2, SCYL2, SHANK1,
SHANK3, SIK1, SIK3, SKP1, SLF1, SNCAIP, SNRK, SOWAHA, SOWAHB, SOWAHC, SOWAHD, SPEG, SPIC, SRC, STAT1, STAT3, STK17A, STK24, STK25, STK32A, STK32C, STK33, STK40, TANC1, TANC2,
TAOK3, TBCK, TEX14, TGFB1I1, TNKS, TNKS2, TNNI3K, TONSL, TP53, TP53BP2, TP73, TRANK1, TRIB2, TRIM10, TRIM28, TRIM5, TRIM73, TRIO, TRPA1, TRPC1, TRPC4, TRPC5, TRPC6, TRPC7, TRPV2,
TRPV5, TRPV6, TSSK3, TUBA1A, TUBA1B, TUBA1C, TUBA3C, TUBA3E, TUBA4A, TUBA4B, TUBA8, TUBB, TUBB1, TUBB2A, TUBB2B, TUBB4A, TUBB4B, TUBB6, TUBB8, UACA, UBC, UBD, UBOX5, USH1G, VAMP7,
WTIP, YWHAB, YWHAE, YWHAG, YWHAH, YWHAQ, YWHAZ, ZDHHC13, ZDHHC17
